Relations of Homo sapiens CLIP3 in curated interaction databases, through Pathway Commons

CLIP3 interacts with AKT1 (BioGRID) [PMID 19139280]; AKT2 (BioGRID) [PMID 19139280]; CASP8 (BioGRID) [PMID 22297296]; CEP83 (IntAct/BioGRID) [PMID 32296183]; CYLD (BioGRID) [PMID 22297296, 26017671]; FADD (BioGRID) [PMID 22297296]; FBXO7 (BioGRID) [PMID 27503909]; FMR1 (IntAct) [PMID 31413325]; GOLGA2 (IntAct/BioGRID) [PMID 32296183]; GRN (IntAct) [PMID 32814053]; HNRNPH1 (BioGRID) [PMID 26760575]; HSPB1 (IntAct) [PMID 32814053]; KIF1B (IntAct) [PMID 32814053]; RIPK1 (BioGRID) [PMID 22297296]; RNF11 (IntAct) [PMID 32814053]; SPDYA (BioGRID) [PMID 26017671]; TLE5 (IntAct/BioGRID) [PMID 32296183]; TNFRSF1A (BioGRID) [PMID 22297296]; TNFRSF21 (BioGRID) [PMID 22297296]; WFS1 (IntAct) [PMID 32814053].